regulation of oxygen metabolic process
Bos taurus, Gene Ontology annotations

Any process that modulates the frequency, rate or extent of oxygen metabolic process.

Identifier: GO:2000374
Synonyms: regulation of diatomic oxygen metabolic process; regulation of oxygen metabolism
Parent terms: is a regulation of metabolic process
Regulates: regulates oxygen metabolic process
Aspect: biological process
Evidence codes: IEA electronic annotation; ISS sequence or structural similarity

Genes annotated directly (1):
- RNF34 (ring finger protein 34): involved in, IEA; ISS
